# H cell

Organism: Caenorhabditis elegans
Source: WormBase anatomy annotations

Head lateral ectoblast which gives rise to hypodermal cells in the head.

Genes expressed here (1):
- unc-23 (BAG domain-containing protein): WBPaper00048629

Further genes annotated to more specific terms (27):
cye-1, lin-22, fkh-4, cdh-3, alr-1, mab-5, peb-1, C25D7.10, ceh-43, rnt-1, ceh-16, zip-8, hbl-1, lin-14, egl-18, ceh-13, nhr-171, lin-26, nhr-49, die-1, rbm-26, egl-5, W06H8.6, lon-3, nhr-168,
ceh-41, unc-130

Identifier: WBbt:0008596
Parent terms: is a blast cell
Child terms with annotated genes: H2R (15); H2L (15); H1R (18); H1L (23)
